oxidoreductase activity, acting on the CH-CH group of donors, NAD or NADP as acceptor
Candida albicans SC5314, Gene Ontology annotations

Catalysis of an oxidation-reduction (redox) reaction in which a CH-CH group acts as a hydrogen or electron donor and reduces NAD or NADP.

Identifier: GO:0016628
Parent terms: is a oxidoreductase activity, acting on the CH-CH group of donors
Child terms with annotated genes: Delta24(24-1) sterol reductase activity (1); 2,4-dienoyl-CoA reductase (NADPH) activity (2); prephenate dehydrogenase (NAD+) activity (1); fumarate reductase (NADH) activity (2); enoyl-[acyl-carrier-protein] reductase [NAD(P)H] activity (1); trans-2-enoyl-CoA reductase (NADPH) activity (1); precorrin-2 dehydrogenase activity (1); Delta14-sterol reductase activity (1); very-long-chain enoyl-CoA reductase activity (1); RNA dihydrouridine synthase activity (4); polyprenal reductase activity (1)
Aspect: molecular function
Evidence codes: IEA electronic annotation

Genes annotated directly (3):
- CAALFM_C205130WA (uncharacterized protein): enables, IEA
- CAALFM_C406710WA (uncharacterized protein): enables, IEA
- ERG4 (delta(24(24(1)))-sterol reductase): enables, IEA

Further genes annotated to more specific terms (15):
- CAALFM_C102270CA (uncharacterized protein)
- CAALFM_C202420CA (tRNA dihydrouridine synthase)
- CAALFM_C209500WA (tRNA dihydrouridine synthase)
- CAALFM_C406360CA (uncharacterized protein)
- DFG10 (putative polyprenol reductase)
- DUS4 (tRNA dihydrouridine synthase)
- ERG24 (delta(14)-sterol reductase)
- FAS1 (tetrafunctional fatty acid synthase subunit)
- MET8 (bifunctional precorrin-2 dehydrogenase/sirohydrochlorin ferrochelatase)
- OSM1 (Osm1p)
- OSM2 (fumarate reductase)
- SMM1 (Smm1p)
- SPS20 (Sps20p)
- TSC13
- TYR1 (prephenate dehydrogenase (NADP(+)))
